# Cirrhosis

Organism: Homo sapiens
Source: DisGeNET, curated associations
Class: Disease or Syndrome

Associated genes (50):
- ALB (albumin): score 0.40; CTD; 1 papers
- FECH (ferrochelatase): score 0.40; CTD; 1 papers
- REN (renin): score 0.40; CTD; 1 papers
- TGFB1 (transforming growth factor beta 1): score 0.40; CTD; 8 papers
- TNF (tumor necrosis factor): score 0.40; CTD; 1 papers
- TLR4 (toll like receptor 4): score 0.39; CTD; 1 papers
- CTNNB1 (catenin beta 1): score 0.38; CTD; 1 papers
- PTGS2 (prostaglandin-endoperoxide synthase 2): score 0.35; CTD; 1 papers
- STAT3 (signal transducer and activator of transcription 3): score 0.35; CTD; 1 papers
- IL1B (interleukin 1 beta): score 0.34; CTD; 1 papers
- SOD2 (superoxide dismutase 2): score 0.34; CTD; 1 papers
- ADRB2 (adrenoceptor beta 2): score 0.33; CTD; 1 papers
- AGT (angiotensinogen): score 0.33; CTD; 5 papers
- HMOX1 (heme oxygenase 1): score 0.33; CTD; 1 papers
- MIR21 (microRNA 21): score 0.33; CTD; 1 papers
- IL1RN (interleukin 1 receptor antagonist): score 0.32; CTD; 1 papers
- IL4 (interleukin 4): score 0.32; CTD; 1 papers
- PIK3CG (phosphatidylinositol-4,5-bisphosphate 3-kinase catalytic subunit gamma): score 0.32; CTD; 1 papers
- AKT1 (AKT serine/threonine kinase 1): score 0.31; CTD; 1 papers
- ANGPT1 (angiopoietin 1): score 0.31; CTD; 2 papers
- COL1A1 (collagen type I alpha 1 chain): score 0.31; CTD; 1 papers
- COL3A1 (collagen type III alpha 1 chain): score 0.31; CTD; 1 papers
- DCN (decorin): score 0.31; CTD; 1 papers
- LGALS3 (galectin 3): score 0.31; CTD; 1 papers
- ADCY5 (adenylate cyclase 5): score 0.30; CTD; 1 papers
- ADRA2A (adrenoceptor alpha 2A): score 0.30; CTD; 1 papers
- ADRA2C (adrenoceptor alpha 2C): score 0.30; CTD; 1 papers
- ATM (ATM serine/threonine kinase): score 0.30; CTD; 1 papers
- CCND2 (cyclin D2): score 0.30; CTD; 1 papers
- CHRNA1 (cholinergic receptor nicotinic alpha 1 subunit): score 0.30; CTD; 1 papers
- COL1A2 (collagen type I alpha 2 chain): score 0.30; CTD; 1 papers
- CSF3 (colony stimulating factor 3): score 0.30; CTD; 2 papers
- CYP19A1 (cytochrome P450 family 19 subfamily A member 1): score 0.30; CTD; 1 papers
- GPX4 (glutathione peroxidase 4): score 0.30; CTD; 1 papers
- KLK1 (kallikrein 1): score 0.30; CTD; 1 papers
- LEPR (leptin receptor): score 0.30; CTD; 2 papers
- NPR1 (natriuretic peptide receptor 1): score 0.30; CTD; 1 papers
- PDGFB (platelet derived growth factor subunit B): score 0.30; CTD; 1 papers
- MAP2K7 (mitogen-activated protein kinase kinase 7): score 0.30; CTD; 1 papers
- SFRP1 (secreted frizzled related protein 1): score 0.30; CTD; 1 papers
- TAC1 (tachykinin precursor 1): score 0.30; CTD; 1 papers
- THBS1 (thrombospondin 1): score 0.30; CTD; 1 papers
- SPHK1 (sphingosine kinase 1): score 0.30; CTD; 1 papers
- ATP6AP2 (ATPase H+ transporting accessory protein 2): score 0.30; CTD; 1 papers
- SLC27A2 (solute carrier family 27 member 2): score 0.30; CTD; 1 papers
- SIRT1 (sirtuin 1): score 0.30; CTD; 1 papers
- THG1L (tRNA-histidine guanylyltransferase 1 like): score 0.30; CTD; 1 papers
- PDGFD (platelet derived growth factor D): score 0.30; CTD; 1 papers
- MIR133A1 (microRNA 133a-1): score 0.30; CTD; 1 papers
- MIR217 (microRNA 217): score 0.30; CTD; 1 papers

UMLS: C1623038
